Factor: EHMT2 (euchromatic histone lysine methyltransferase 2) (part 2 of 4)
Species: Homo sapiens
Database: GTRD 20.06
Method: at least one ChIP-seq meta-cluster of the factor in the promoter, -1000 to +100 bp from the transcription start site

Bound genes, continued:
MAN1A2 ENSG00000279799 ZNF211 CFAP54 BAG5 GTPBP6 ENSG00000283299 RPS17P6 STXBP2 TCF7L1 GCN1 ENPP3 ENSG00000257155 ENSG00000231079 MCHR2 PRMT2 TFAP2A TCTN3 NDUFAF4 SLC38A10 THAP10 MARK4 ARL6IP5 NEK4 HOXA13
STIP1 DOT1L UQCRC2P1 ENSG00000253695 MARCHF6-DT SLC39A9 AC008443.4 CRTAC1 TSPAN14 AC015802.4 SH3BGRL2 EIF2D TRIM45 CTNNA2 ZNF133 TMED3 PHETA1 CTDNEP1 DERL2 ENSG00000274430 GNAI2 DCAF13 PPOX ELP1 UQCC6
AKAP7 COPB2-DT ZNF696 MTHFSD SYNPR FBXL5 ENSG00000279605 HDAC11 ENSG00000204060 TM9SF1 ENSG00000265853 HGS CORO1B RNVU1-14 RCC2 BTBD3 HSPA2-AS1 PLD3 GINS3 ATXN1 HEATR5A DENND6B MLST8 DIAPH1 PROCA1
RNY3P3 DCTN3 TPH2 SAAL1 HIF1A RNU6-1276P ARHGAP45 SSTR5 BTAF1 SERTAD4 NR4A2 TBL1XR1 CNKSR1 ENSG00000249085 ENSG00000238045 GK5 ENOX2 ETNK1-DT FILIP1L UBE2L3 ZNF675 SLC66A3 ENSG00000270982 AP4M1 RPS20
CD320 FAXC AC016382.1 ENSG00000266946 AL121989.1 AC009570.1 PTS SNORD15A DPY19L4 TGFA PTPN9 ITGB7 PTGES3L ENSG00000227383 IFNA5 CACTIN ENSG00000256843 RPL18 MAGEE2 ENSG00000264187 NUDT3 ENSG00000244479 ZNHIT3 CYP1B1 ADAR
ELOA2 ENSG00000249679 SPHK2 AL590483.2 PRDX3 NRAV PPIL3 TMEM186 CDK5RAP2 SKA2 NXT2 AC109462.3 PSEN2 PCGF6 D2HGDH JAKMIP1-DT TMEM219 AL008635.1 ENSG00000249271 ZBTB41 POLR2L SETD2 MYOM2 SLC25A21 SLC39A12
AC100781.1 PHACTR4 RARB PIEZO1 GPSM1 ACD SATB1 PPID ZNF493 TEF FXN TM4SF4 ENSG00000100101 ENSG00000280987 C6orf120 GALNT18 SMCHD1 ENSG00000278708 SMG6 SH2D5 CATSPERD AURKC PPP1R12A AC113331.1 DUS3L
R3HCC1L LINC01477 AKAP1 AC245052.1 RCAN3 ENSG00000229288 MIR7-3 MAPK9 AC100872.2 ENSG00000214405 LINC01485 PKM PDP2 NRN1 TNIP2 ENSG00000218213 ATM HMCN1 ZFP14 PSMD1 LRRC37A5P TRIM25 PLEKHG5 DNAJB6P6 ZNF692
BMPER AXIN2 GATC ENSG00000203321 SLC50A1 KDM1A NARF-AS2 LINC01569 FECH NINL TMEM255B KCTD13 ANKRD36C AL596094.1 H1-4 UGCG HEXD AC073389.1 BORCS7 SHISA3 ENSG00000226239 MCM8-AS1 NSMF TSPAN8 TIMMDC1
TMEM217 RPL7AP47 PHYH ZSCAN21 GLTC1 KRTAP21-2 ENSG00000255508 ENSG00000213761 CNTNAP1 PSMD7 CARF TRIM11 GPX3 ENSG00000263212 PHTF2 FKTN TCF12 SNAP91 POT1 HDGFL3 PLRG1 ISOC2 SCARNA2 CHROMR DAP
MIR4530 FANCB GPCPD1 UQCC4 SNORD84 STXBP5L RNU6-750P CCNK EPN3 RMDN3 CYP1A1 ENSG00000216621 ENSG00000270507 BBS2 ARRDC3-AS1 SCAANT1 SRGAP3 TMEM109-DT ENSG00000224063 SEC22A MARCHF6 ZSWIM7 DNTTIP2 ENSG00000247570 KHNYN
AC012313.9 CNTNAP5-DT HAGH BSN-DT NPLOC4 USP35 MRPL54 ZNF236-DT HMGN3 AC104472.1 CEP120 LINC01126 NAT8 PPP1R14B-AS1 ENSG00000237352 DGKA FAM221B RGS9BP EEF1A1 MRPS25 POU6F2 MKRN1 FSTL3 POLR2D TIPRL
EZH1 ENSG00000235303 GPN3 ZCCHC8 RNF43 ENSG00000225981 ARL4D DHX9 ENSG00000258384 SEMA3E ENSG00000241754 C10orf95-AS1 PPP1R14B YPEL3 BSCL2 PMS2P3 ZNF365 PRKAA1 CCNI ENSG00000228791 STX4 ACBD5 AL158152.2 MRPL32 KIFC2
MUTYH GFM2 USP36 WNT9A UFD1 RSL24D1 PSTK HNRNPA0 NDUFA7 FTSJ3 LAMTOR2 MMP13 EMC1 ATRX IQCC TCAIM DCK MRPS31P5 POLDIP2 SAR1B LINC01011 CTPS1 ACTN2 SOWAHC PEX11G
ATP5MF TCEAL1 RPS9 DDX11L17 TMEM131 FAHD1 NFE2L1 HSPE1 MCF2L2 AGPAT2 PKHD1 SPNS1 AP5Z1 ZC3H15 SMC6 CENPC SMIM19 GRHPR RFK PLEKHF2 RNF128 VARS1 AC005786.2 SMYD3 AL731577.2
ENSG00000263307 GFER AFF4 PRPS1L1 AC025887.1 SLC35C1 GRTP1 INTS4 SNTN DNAAF5 RAP1GDS1 DNM2 ARHGEF19 RAVER2 LOC124902769 ENSG00000251298 LINC01886 AC068831.6 EIF4B MIR4634 ENSG00000247735 EIF2S3 ENSG00000271022 RAB3GAP2 MIR3188
METTL15 TSFM NIBAN3 PIGQ INTS8 URGCP-MRPS24 TAF3 PIGK MRPL19 ZSCAN23 POLR1C ENSG00000213962 MTFR1L TACO1 EMC8 SYNGAP1 ASPH SPCS1 ENSG00000280473 MARF1 SLMAP TTC9 FAM86HP RRP15 LRCH1
ATG4D AC010504.1 FAM181B PCDH15 CAPN3 CBX6 MRPL44 VWC2L FAM81A TRAF3IP3 SCP2 HADH STRN4 ELSPBP1 ENSG00000253669 SLC17A6 CXCL11 ENSG00000224933 GBP5 LMO7 WDR48 PNO1 WDR25 ZNF200 LINC01898
OAZ2 NRSN1 NAALADL2 ENSG00000273154 ZNF213 PTOV1-AS1 AC005779.2 GPATCH8 MT-TP MAN2B2 MEIS1-AS2 EAF2 LOC124900193 DDX39A ENSG00000227492 IRF2-DT PISD LNX2 CNRIP1 ENSG00000269473 IER5 TMEM70 TTC23L-AS1 ENSG00000258048 RSL1D1
TRAPPC2 BRSK1 ATP2B4 LMNTD1 ATG7 AASDHPPT ENSG00000272250 FBXO15 RBAK AC005540.1 E2F6 CDH15 DVL2 IGFBPL1 ADAMTS1 JMY USP9X LAP3 TBCK FSAF1 TOMM20L NDUFA12 AC117473.1 SMAD4 KIAA1586
LINC02024 ERI1 TPP1 CSRP1-AS1 ZNF823 DNAJC14 ZNF24 MITD1 KLF12 RGS22 LRPAP1 AC020659.2 GTF2H5 GEN1 ENSG00000270856 AL499627.1 EPC1-AS1 AP001062.2 DENND4B FCRL5 AC009812.1 ERP44 CSDE1 VWA7 BUD13-DT
CAPRIN2 TOGARAM1 ENSG00000255292 REEP3 CHPT1 TAF1C UBLCP1 ENSG00000224311 ANKLE2 ZNF585B A1BG KIF21A PLA2G4C CA10 MYBBP1A ZNF518A EIF4A3 HSDL2 ATP5PF MIR3928 LRBA RNA5SP249 ENTR1 TAF1D GPR155
FPGS HMGA2 PNLIPRP1 ENSG00000223508 CDC37L1-DT LINC02845 FBXO16 SERP1 HLA-V FDFT1 SERINC2 VPS29 EP300 ZC3HAV1 RPS6 AP001180.2 ZNF451 MRPL42P6 ZNF654 EXT2 ISOC1 MIR6781 STRBP MIX23 RGL1
LIG1 ENSG00000213560 RALGAPA1 LRRC75B ADAMTS7P4 FAM135A SNORD45B KLRG1 PTGFRN SCFD1 ENSG00000253299 RN7SL521P HDAC1 WDR36 ZNF865 ZNF302 ENSG00000258230 RAB10 NIFK LOC105370047 MED4 CC2D1B GLT8D1 SEC11A KTI12
ENSG00000239926 MTHFR CPNE1 KMT2A AC092422.1 TUBB4B ENSG00000232202 ZNF724 NCAPG2 YBX3 ATP2A2 ESRP2 CHRNB2 BIRC2 TELO2 GART EFHD2 FBP2P1 NOL7 NOC3L LINC00852 ENTPD1-AS1 TMEM263 PCMT1 GALC
UFSP2 ENSG00000228288 DENND5B SARM1 ENSG00000250644 DYNC2H1 GLMP FAM20C RPS15AP23 ARMC5 TSR3 LINC01494 ACTR8 ZNF420 MIR3913-1 FBXO7 CEBPD ART4 NEMF OLA1 GEMIN8 APOO AC025048.1 FRMD7 RNU5A-1
NECTIN2 CACNB3 LIN28B TXNL4A BLTP3B-DT XRCC2 TRAPPC11 IFI44L SRP54 EWSR1 DAB1 RAD9B DR1 GLE1 RN7SL379P LAMTOR5-AS1 SNORD28 ATP6V0A1 CHRNA5 CC2D1A DYNC1LI1 THNSL1 MTLN RN7SKP61 ENSG00000260774
C1orf53 SLC40A1 ENSG00000257433 MAB21L3 ZSCAN30 SNORD63 CCT2 LOC124907725 CCDC125 DIO3OS RNF114 ZKSCAN8 NUP205 CDCA7L TRAFD1 ENSG00000240122 ADGRB3 MARK3 ENSG00000230310 RBM15B FTCDNL1 ASB2 LINC01128 MTA1-DT C4orf36
DBI PAQR9 GMCL1 TXLNA CHSY3 LRP11 PANX1 MRPS34 BATF3 ENSG00000280040 YJU2B ENSG00000224897 RBBP8P1 HMGXB4 TNRC18 AC012557.1 MAZ WRAP53 CUEDC1 KCNJ5-AS1 SPOCK1 EMID1 CD164L2 ENSG00000229036 FCRL4
PAWR LMAN2 SMAD1-AS2 XKR7 GABPA TMEM52 OLFM2 UFD1-AS1 COPS8-DT AC120024.1 DNAJC11 LMX1B AC097639.1 DCAF4 PINK1 SLC35A4 ANKZF1 PUM3 USP37 STARD6 ENSG00000232362 CFLAR AL023581.1 PLEKHO2 RPS12P25
LINC02172 PPP1R3E ENSG00000238042 C1QL1 GID4 TMED7 SNORD48 RAPGEF2 PGAP6 LRMDA CDKN2B POR RNU6-1 GHITM ZNF677 ARFGEF2 MIR4644 CAMTA2 PODXL EXOC4 SLC25A19 ENSG00000244573 CHD1L LRRC63 POLR3G
CCDC34 THOC6 SDHD LOC100419356 APCDD1 MYCBP2-AS1 C16orf46 KPNA3 DMGDH EN2-DT TEPSIN PARP1 ARHGEF3 AP002478.2 PRELID3A RGMB METTL5 MT-TT ZNF747 ABCF2 ENSG00000259164 C2 WASHC2A RELT SUGT1P1
GAN NUDT5 ZNF789 MIR1538 ADGRF1 VARS2 PRAME UBE3D HDGF DCUN1D5 DHTKD1 AC079336.1 ANKRD13C-DT RAD54B MRPS5 NME6 RTL8B SPECC1-DT ENSG00000261423 EDNRB TP53I11 SLC6A15 MDC1 ENSG00000260475 TM2D2
EDIL3-DT ENSG00000273432 ENSG00000220347 ENSG00000260519 ZNF277-AS1 GRIN1 CACNA1H DYRK3-AS1 CCT5 ENSG00000261882 ENSG00000215464 SNX1 POLK SOX8 PRDM1 IFFO1 TSPAN9 PDGFC SLC24A1 ANKRD50 SSR1P2 ATP2A1-AS1 FRG1-DT DSTN NARS1
ENSG00000280671 FBXL20 CUL4B NOL8 ENSG00000279876 GAS2 ENSG00000278830 NKX3-2 Z95114.4 FBXO31 RNF217 ICA1 BICRA FBXO46 CCDC24 RBM24 TMEM50A REXO4 ENSG00000281472 GPSM3 LOC124906712 LVRN ENSG00000166272 NAT16 RPL24
PIK3CD MIR27A UMOD SSRP1 FAM131C ZNF771 UNC13A RNU4-44P VPS4A CNTN1 ZWINT SPAG9 LOC646804 NR2F1 G6PD POMGNT1 SERAC1 LOC127814295 ZBTB18 BCAN RNA5SP205 SEC11C LGALS3BP FHL3 SMIM15
NELL1 RNU4-13P KRTAP12-2 GOLGA4 AC005920.1 EIF2AK2 AC114877.1 ARMH1 SRD5A3-AS1 B4GALNT3 MTND2P27 ENSG00000227014 TMEM60 ENSG00000214265 XRCC1 AC135178.4 LOC105372069 SUMO2P14 UACA TTC39C KRT86 PCYOX1L HIBCH PRDM10 ZNF827
CADM2 DNAJB12 AC093512.1 PDK1 PES1 TRIM62 PIPOX SP1 SEC14L4 TECR ZNF286A RHOT1 RIMBP3 ENSG00000188002 ALG6 LOC100419654 ENSG00000262660 PPP6R1 IL1RAPL2 SIRT3 ENSG00000283142 CEP89 ARSK HERC1 LRP6
ENSG00000257800 B3GNT4 SF3B3 USP7 RASA1 AL132857.1 MIS18A ENSG00000214976 RN7SKP132 LOC101927822 ARHGAP29-AS1 ZNF841 NOP10 ZNF174 ENSG00000215790 DDX39B-AS1 SPATA24 ASXL1 SQSTM1 CHST15 NUDT16-DT PEMT LOC105375826 ENSG00000267278 MICB
ENSG00000273674 DPH5-DT CPSF6 ENSG00000257252 NBR2 ENSG00000213172 CYB5R4 AGK-DT NRAS ENSG00000215158 ZNF644 ACHE ENSG00000280426 PHB2 ZNF391 CBLL1 AC012306.2 COMMD1 SQLE AL353803.4 LINC01623 ACAD8 TRAPPC2L ANKRD24 DHX29
COX7A2L RNU6-1116P ENSG00000231923 B4GALNT1 COMMD4 AHR JOSD1 SHMT1 RHNO1 ZDHHC4 FRS2 LOC100422640 SLC38A4 FGGY ENSG00000180071 LRRN4 ENSG00000226668 VPS28 GBP4 CAMK2N2 NFE2 ACTR3B FLT3 TRMT10A RPL7P12
ENSG00000064489 ANKRD44 PRNT THAP11 DPM3 GRAMD4 ARB2A LSG1 NPAP1P6 PIM1 KDELR3 MGRN1 DNAJC25-GNG10 MRPL34 MAPK1 GREB1L ATAD2 KHSRP GFUS ENSG00000173810 C22orf42 SNORA57 FKBP5 CREG2 AL031123.2
ENSG00000267314 PDCD5 BANF1 RAN CHRNA9 STIM1 RPS23P2 ZC2HC1C MKS1 CMC1 ENSG00000279439 ZNF570 ZNF57 ATP5F1A ENSG00000225125 ENSG00000253013 LRATD2 ZMYND19 RUNDC1 FBLL1 TMEM268 SHC4 ENSG00000255432 VTRNA1-1 PPIC
CNPPD1 ATOSA SVIP ENSG00000167807 MEIS1 HLA-DQB1 PRR32 FAM32A VAMP1 JPT1 SHKBP1 SERTM2 AL035409.1 AC126696.1 WEE1 DGKI MT-TL2 DPY30 TRBV23-1 CPEB4 NDUFB9 DNAAF8 MIR4733 ITGA7 MYNN
ZNF765 EPB41L5 PRP4K DCTN6-DT EPHB4 ROBO2 ENSG00000225506 SLC38A7 ENPP5 MIR6821 GATAD2A AC001226.1 DRAP1 SNRPF AFG3L1P ENSG00000254427 AL513320.1 NELFB USP1 GEMIN7 SNX7 MANSC1 ODF2 NOP56 RNU4-29P
BCL2L1 SLC17A6-DT RNGTT CCDC175 PSMD9 CDK5 ENSG00000234961 CNTD1 MAP2K2 SSTR2 INTS10 ENSG00000258128 MAF1 HILPDA ZMYND12 AP1G1 ENSG00000282996 DNAH11 SAXO6 PALS2 LRRC37B PITX3 CTB-30L5.1 LIMS2 PBX3
RIMS1 APBB3 AP4E1 VOPP1 ENSG00000250519 LERFS EXOSC9 PPCS ARF5 PPIP5K2 TCEAL8 ADAT2 ENSG00000231378 EPCIP SNX16 GNAZ NFU1 RANBP10 SPINT1 C11orf91 MIR4999 AC100791.1 MAD2L2 CARD19 SOCS5
LRRC49 KRT10-AS1 PSMF1 DCP1B EPN1 SNHG16 DGKH ZNF561-AS1 ACSM2B SREK1IP1 HECTD2 HMCES TTC19 ZNF326 TUBB8P1 ONECUT2 NDEL1 PLOD3 MST1 LETMD1 TM2D3 STX18-IT1 RPL36A DNAJC27-AS1 UBE2N
DDHD2 ENSG00000274259 C6orf52 TTC4 ENSG00000256155 PDHB PRPSAP1 PLAGL1 STARD5 MINAR2 ZNF775-AS1 ID2-AS1 CCM2 TXNDC12 PRKAB2 LOC124907890 CD33 C8orf33 SLC25A3 DDR1 GPRC5B ENSG00000279221 AP000892.1 ZNF638 ARHGEF11
CADPS GSTO2 LOC100419073 HIBADH SLC35H1 NEDD4L RAB40AL LIMCH1 STRADB CDC37L1 CFL1 DNAJC9-AS1 ARF4 ENSG00000213701 DNAJA4 TSACC BHLHE41 ANKRD9 AHI1-DT ATP6AP1-DT AC145285.3 LSM11 ERGIC3 ARHGEF7 MSC
PSMD14-DT RTN4R TIFA FANCE ENSG00000274541 OR7E23P YIPF4 ENSG00000268266 ENSG00000227945 H3-3B ST6GALNAC3 LHX6 NFX1 AP001269.4 ENSG00000200379 UBE4A ZNF672 ASAH2B LONRF2 ENSG00000268133 TSEN54 G3BP1 ENSG00000255864 EID2B CLRN1
ITFG2-AS1 CUL4A TRIO PRO1804 PCSK1 PHF21A KIF18B TUT1 ENSG00000233357 PMVK TGS1 HMGCS2 GLB1L INTS9 TYRO3 ENSG00000260537 RBX1 LRRC28 MIR3671 GTF3C6 LINC00847 S100A4 CAMTA1 DEDD2 MOSMO
TBC1D12 STX1B RPS27 ENSG00000248222 DRD2 NUDCD3 HDAC11-AS1 MPZL3 RBM6 BCKDHA KLC1 ANKRD54 CHM CFAP52 YJU2 PADI2 CELSR3 ARRDC1-AS1 CALR SPPL3 PSCA ANAPC10 LOC105375992 TBC1D16 HNRNPLL
ENSG00000273270 SLC26A7 TMEM243 RCOR3 ENSG00000235060 TRPM3 AL392172.1 H2AZ2-DT ENSG00000254732 COXFA4 MKLN1-AS MTARC1 ENSG00000280152 TMA16 RPL4 AC004771.4 TCF25 TRA2B ASF1A RRBP1 CDC25A MIPEP USP14 SLC35E1 EMILIN2
ENSG00000262304 AL358472.4 PGM2L1 IGF1R POLR1F NFYC MKRN2 THAP7 OFD1 CLK2 FUBP1 ENSG00000225078 FSD2 C2CD4A RABGAP1L-DT ENSG00000200783 CARMIL2 CACNB2 GEMIN4 TTC14-DT ENSG00000272645 TFIP11 DUSP3 ACAD11 KRT19
EPG5 SPTA1 THUMPD2 MT-ND3 SLC44A3 TTC9B GREB1L-DT ENO1 TRAPPC8 ENSG00000261439 FNTA ENSG00000267144 VSIG1 CALCOCO2 DCAKD TMEM132A TMEM80 SYT14 MRPS16 RSBN1L ZFAT RGPD5 DCTN6 FAM199X ENSG00000234699
PTPN11 ASIC3 GRAP2 NIPBL BCAS3 ENSG00000227710 CSTF3 AUTS2 LOC105370941 HLA-DPB1 ENSG00000259132 GPR137 ENSG00000197099 R3HDM2 SCUBE1 COPS2 ENSG00000251003 TMEM242 PPP1R12B GPC6 NFKBIL1 ATF7IP ENSG00000272195 SSBP2 ENSG00000213204
ZNF609 EMC1-AS1 TIGD3 DCLRE1B GIT1 ZNF92 MARCHF2 PPP1R14A AL020996.1 NBEA MIR5787 SCEL RORA MTG2 ATP6V0E1 ITGAM HMSD ENSG00000273272 USP15 MDM4 TOP1MT KCNH4 Metazoa_SRP KRT10 MYBPC1
TMEM120B LIN9 NFIA-AS1 ENSG00000229388 NR1H2 KRT8 CTBS LTA4H AC007861.2 ZNF45 DNER CDH23 ENSG00000228074 ADAT3 PDXK STX7 PLEKHH2 ANKRD40 LINC01168 SLC25A32 LINC02128 RTBDN KRTAP25-1 RCC1L TBCD
ASNSD1 LTV1P1 PSG5 LZTS2 GAB1 TMEM37 TAOK3 CARTPT RNMT ELMO1 ENSG00000256632 LMF2 RPL6P19 ZBTB20-AS4 CD164 ATP5PD DNAJC2 KIAA0586 CEP192 PSMB9 SRSF3 DDX51 BTNL12P RP2 COX8CP1
TSPAN3 LINC00881 KRAS FAM117A BECN1 LOC105369885 KRT8P12 AL357078.1 CASP9 SNAPC5 C1orf198 JPX ESR2 ANKRD66 ADSL CPSF4 NCOA4 ZNF264 DEPDC1 ULBP3 PELO RAB28 LINC02268 HAL DICER1
JCAD SNORA80A ZNF277 DGLUCY ROBO3 ANKRD20A5P RN7SL497P FBXO24 HDDC2 SVOP ENSG00000280129 Z99774.1 C22orf46P S100A10 MIRLET7G Z94721.1 FAM13B ENSG00000253477 CD2BP2 TDRKH UNC5A EIF4E2 HSPD1P8 TGIF1 MIR4733HG
CRYZL1 ENSG00000258457 LRRC57 RHOBTB1 PARLP1 GALNT11 MORF4L2 ENSG00000233871 RPS10P5 ENSG00000266302 PUF60 MYO3B-AS1 AC009113.2 KCTD4 PAQR8 ZNF544 ENSG00000275419 MTHFD2 RNU6-587P DDX18 RNF216P1 ENSG00000260274 TRDMT1 POLR1G USP11
AC078795.3 ENSG00000236617 CENATAC WRAP73 COTL1 MAL2 EFCAB6-DT RNF6 ATXN1L DSG2 IL13RA1 SNX29 B4GALT4 KRCC1 LLGL2 ENSG00000188828 GMPR TADA3 C5orf15 VWA8 NUP93-DT LSM12 PRR4 MMUT COG2
AC239799.1 RMDN1 MED18 LINC00957 COPS8P3 TARS2 ZNF625 RNU6-66P PAXIP1 CACNA1A PKIA ENSG00000272556 STK4 PLK5 KBTBD6-DT TYW2 XKR6 OSBPL9P1 POFUT1 NOP53 PTGES3 PPIA STARD4 WIPF2 LOC100996660
NATD1 PCIF1 RPSAP62 EED MAFK RPL23AP51 PIERCE1 STAMBP SYVN1 CD200R1L CASTOR1 BEND6 QTMAN TSLIG1 SSR1 MIR548A3 NXPH1 MEAK7 SC5D MFSD12 ABCA17P AHCYL2 MIR4638 WFDC3 ENSG00000230051
ELAVL2 PPP1R9B GHR ZHX1-C8orf76 RNASEH2B ENSG00000271443 CEP55 USE1 ZNF709 SPRYD7 FBXO9 PTPRN FYN TJP1 SHPK TM9SF4 TM2D1 RAB5C PRNP ZNF568 RNF182 CCDC191 ZNF425 ENSG00000258674 TRIM9
ZNF641 PXDNL ENSG00000234680 RYR2 NHLRC3 RN7SL808P WBP4 ENSG00000279747 GPD1L DHPS AC090844.2 PXN-AS1 POLR2J4 LOC124905134 RPA3 FGD4 RPS6KB2 ENSG00000256030 SPIRE2 G6PC3 HTATSF1 IQCK PREB ENSG00000272146 FOXP4-AS1
SNX3 PDPR DACH2 THOP1 XAB2 MOV10L1 RXFP3 ENSG00000241990 AC017048.2 ABRAXAS1P1 NALF1 TRABD-AS1 PHF5A SART3 NUDT1 PSMD14 KLC2 MIR3929 AL133232.1 TMX4 ENSG00000260714 TMEM18-DT TIMCC ENSG00000261071 RPS12P5
ZNF18 NAPA VCPIP1 LINC00506 LINC00434 ZNF484 TRIAP1 PROSER3 ZMIZ1-AS1 ENSG00000225978 ZNF652 PNPLA6 ENSG00000267952 MAU2 CNTRL NEFM PGAM1 ISCA1 FTX TMC5 TRAF6 SSB ENSG00000233825 WASHC5 CHD6
ENSG00000254140 PPIH FNDC4 MAPKAPK5 PTRHD1 GLRA1 SUGCT CDH13-AS2 TMEM248 MIR548H1 AUP1 ENSG00000231294 TRDN ENSG00000248925 GATAD1 ALDH9A1 SLC4A3 NFIA PTTG1 AC110285.5 AL450344.3 PSD3 AC007491.1 DYNC2LI1 TRIM7
AATBC FLT3LG DLG5 ZNF232-AS1 ZMYM1 TXNDC17 ACADM QARS1 CTNNBIP1 ENSG00000245904 SEC24B ZNF385A SRI RSL24D1P3 LGALS8 ENSG00000271498 FAM161B FER TRAV30 SKIC3 CBLN3 ENSG00000163156 PBK DIS3L2 UBE2F-SCLY
ZNF585A MOBP CDC45 SLC2A10 OSBPL1A TLE6 SART1 GHDC ZNF219 SNORD12C PURB RAPSN RRP36 CRCP EMC10 SIRT6 TMEM115 ENSG00000267084 RCOR1 ABHD12 VPS9D1 ASB15-AS1 GNLY C2orf92 ENSG00000230690
GNA13 ENSG00000271048 MIR5681A EPC2 ENSG00000258690 ADD3 RNA5SP371 SYCE2 STK17A LINC02140 UGGT2 AVPI1 CCDC124 LMOD2 PCYT2 ENSG00000279673 IPO5 AL008638.3 SLC30A9 ST6GALNAC6 CMIP NME1-NME2 ENSG00000225263 SNORA78 ENSG00000250740
DNAH2 SUPV3L1 ZNF689 ENSG00000260924 DHX57 TRMT13 MIR924HG RNVU1-31 SDHAP3 LOC100533667 ENSG00000259642 IMPG1 VPS45 SPRY1 LOC105376219 PAN3 SAP30BP FBH1 COL6A2 LYRM1 DNAJB9 NFIX ENSG00000217539 PRPS2 ZGRF1
HBD ENSG00000257489 AC092431.1 GRB14 MICU2 LAPTM4A BNIP2 COPB2 TRPM4 ENSG00000231770 NFIA-AS2 DBIL5P ENSG00000249017 MPI C15orf61 ZNF639 PPME1 RN7SL414P TTLL13 ITPRID2 LINC02458 STYK1 STOML1 ENSG00000255916 BCL2L11
SNURF RNF157-AS1 GPI PRPF40A ENSG00000213310 HTT-AS RRAGC-DT SLC25A4 AC116021.1 WDR64 ENSG00000250913 POP4 ENSG00000267475 SETD3 SETMAR L3HYPDH REL-DT CHTOP SNHG17 ENSG00000259322 CAPN7 NMT1 GALNT12 BTBD9 SEPTIN5
PRMT5-DT JMJD6 ZFAND6 RC3H2 TRPC6P5 NPDC1 KRT19P3 DXO LRRC8D SNUPN ACOX1 ENSG00000252211 LMNB1 FBXL12 TROAP GALNT14 MIR181A2 CNOT3 ARMCX5-GPRASP2 SCAMP2 SLC24A4 SOX6 ORC4 CHRM3 PPP1R13B-DT
ATL2 ENSG00000245468 ALDH5A1 CDK18 ZNF32 DDOST AFG3L2 SMARCA2 GALE GCAT MYG1 ENSG00000235354 AC011939.2 PHF3 ENSG00000278922 DDX27 KPTN SLC38A2 PCNA AL138899.1 TMEM101 EN2 FAM222A-AS1 KCNJ11 RPL26
CDKAL1 RAPGEF4-AS1 MBL1P ERMN ENSG00000270299 RNU6-657P ENSG00000241462 ZBTB4 NDUFV3 CLPX WASHC3 DIAPH3 ZBED8 PSKH1 KAT2B CACNG2 ENSG00000213160 FCHSD2 RPS13 ITFG1 USP4 ITPKC ENSG00000223653 TSNAXIP1 DFFA
NPEPPS DDAH2 DNAJC10 GINS2 COP1 FUNDC2 COA3 ANXA5 ZNF341 E2F1 BBS4 ATP6V1G2-DDX39B RNVU1-3 RABGAP1L DDX11L5 SERPINA10 MBLAC2 SLC30A6 ENSG00000215156 CDC14B SNAI3 MPP2 SLC47A1P1 TMEM51-AS1 ZNF324
JKAMP COMTD1 PSMA2 ENSG00000233098 CLIC4 ELAC1 ERCC2 STOML2 ELAPOR2 TMBIM1 SFI1 SLC17A7 ZNF394 ZBTB49 AL353651.2 MIR6853 RSPH1-DT METTL9 WARS1 ENSG00000257476 AGGF1 FZD6 ENSG00000230198 ZNF441 UBA2
TCAF1 OTUD6B ENSG00000250914 MMP10 LINC01116 LOC124902280 SLC22A23 SLC44A2 VSTM2A PTPRG-AS1 COX16 MTX1 GGT7 DUBR RPL27P4 ZSCAN26 ADPGK KIF5B NQO2-AS1 CASC3 KDM4B MON1A DEPP1 TRIOBP GNPAT
ENSG00000232298 MOSPD2 TUBA3FP SLC10A3 AP000757.2 SHARPIN PLEKHA1 AC103876.1 AC027031.2 PTCD2P1 EFR3B CCDC71L ODAD3 LOC646870 ZBTB17 NAPEPLD FRYL MANBAL REG4 TUSC1 MIR4505 USP40 CD1D SF3A3 U2AF2
MLF1-DT ATP6V1B2 AC010205.1 SOCS1 PAX2 NUF2 AL138762.1 NUTM1 NFXL1 FAM86EP WDR45 RPL36P6 SP8 IRF2 POLR2F ZNF432 LOC102723305 PIGF KCNAB2 ZC3HAV1L CHTF8 EIF1AD GUSBP2 ST8SIA1 SNCA
CDKN3 PRPF40B GSTCD CPEB3 SNORD26 MORF4L1 MHENCR HADHB SEC31A KRTAP2-4 RN7SL191P AMOTL2 OTOP2 TOX3 NCK1 ZNHIT1 TRPC1 SLC44A1 ENSG00000279119 CCDC85A AL356108.1 NOC4L PSPH TP73 ANK1
EXOSC4 ENSG00000229782 PLIN3 ENSG00000257687 SRD5A1 SDHA HARBI1 RTN4 FUT8 CYFIP2 ORMDL1 ENSG00000255198 EPCIP-AS1 GPR141 MCRIP1 ERCC6L2 THOC7 MEX3A DNAAF10 ENSG00000232504 VWA8-AS1 RIMOC1 ENSG00000231956 LYSMD4 ENSG00000226986
SEH1L COBLL1 LSM14B NUP153 CEROX1 ENSG00000226314 ACVR1 RING1 AHCY KCNC3 AL356441.1 KIF2C LRRC17 AC090116.1 PPARG ROR2 RUNDC3B MICAL2 STARD3 AL035404.2 BPGM SAFB2 UHRF2 AMER3 ENSG00000255663
SIX3-AS1 SSNA1 APOL2 ENSG00000273084 FAM3C KHDRBS3 HNRNPF TAF1A-AS1 ENSG00000233203 LINC01278 COL9A3 MRPL36 MKRN3 HDGFL2 SPIDR BCL2 CEACAM1 AP2S1 ZNF488 PTEN ZNF580 WASL WDR82 DDX19B ZBED5
MANEA CREB5 ENSG00000271621 TRO STMN2 UNK DSG3 RAET1G ENSG00000230658 LARGE1-AS1 SELENBP1 REPIN1 SGK3 CNTROB NRBP1 PIGS VPS37B AARS1 ENSG00000260404 LINC02620 CAPG ENSG00000276205 SRSF10 ADRA1D ENSG00000260007
DMPK SYT1 ATAD2B MN1 SLC9B2 SERPINE3 CISD1 IRX6 LEKR1 UBE2L5 IFNB1 AC008572.1 BASP1 PEX3 EOLA1 ZFAND3-DT PCID2 GFAP BOD1L1 TMEM116 SYT11 NT5C3B SPSB1 MDP1 SLC20A2
POLE4 AL034548.1 SNORA40 AL390066.1 PNRC2 GMPPA TTC5 MIR6081 TFDP1 OVCA2 RARS2 ZNF252P AC005759.1 CWC15 ENSG00000234688 RNVU1-22 PTMS WDR17 POMP SNORD58A SIRT4 ENSG00000258570 PIK3R3 ADORA3 LINC02125
ATP6V1G2 PCDHAC2 FOXM1 TTC38 YIPF2 UBE2V1 HRH3 ANXA3 PSMG2 PIGG ENSG00000226056 PLCB2 ENSG00000283208 ISY1-RAB43 SPATC1L DCUN1D4 ENSG00000259784 CSTF2T RASA2 SYT3 CSNK1G1 RERG AP001442.1 EIF3M OPN4
AC103952.1 ENSG00000267036 AL132712.2 CSTPP1 RPS14 ZNF284 HROB RN7SL761P ENSG00000273654 FMR1-AS1 NME7 ENSG00000267001 RBMS3 CCDC169-SOHLH2 ENSG00000213498 ADGRA2 DPF3 PRDM5 ENSG00000281883 ENSG00000251535 ENSG00000282989 MIR4727 COX10-DT SYNDIG1L AKIP1
DTD1 ANXA2R ENSG00000267416 ENSG00000225561 CRMP1 NCBP2 IL5RA SLC39A3 RNF130 MALAT1 MGAT4B CAND1 EFCAB11 ENSG00000226693 FAM86C2P B3GAT1 SRXN1 TBL2 RASIP1 AMDHD1 STX12 SLBP RAD17 TIPIN THAP7-AS1
SLC2A9 SDCCAG8 ACP1 CHERP ENSG00000253582 CTSS SAMD4B ENSG00000274655 LOC100505942 PEX13 METTL13 RPL13P4 RPL23AP7 ARFGEF3 XRCC6 ZBED3-AS1 ENSG00000260493 CDIP1 TTC36-AS1 DAZAP2 HINT2 STK35 DSG1 PPIG SSBP1
RNF141 CEP126 PRMT8 AOPEP SASS6 ZNF212 CAPN1-AS1 RNF157 SMPDL3B AC004917.1 FBXO34 ENSG00000226200 NOP53-AS1 MYEOV ZNF770 SMG1P1 HTR5A ENSG00000258311 HEATR6 COPS9 PLCG1 ATN1 ENSG00000283618 EPB41L4B SMC4
GANC DUS2 DNAJB1 GMPS GNB1-DT ETNK1 ZNF530 NUP133 IFNA1 QSER1 ERLIN2 SELENOT TCF4 ENSG00000241162 CPOX AIDA MAPK8 ACTR6 SEPTIN7P2 RPL39P16 FBXL14 FAT3 MYH14 CYB561 MYH15
MAPKAPK3 HSD3B7 TMED10 SLC25A12 COMMD3 PPP2R2A ARHGAP15 CASZ1 ABHD17C SMPD2 IGLV1-44 ENSG00000281167 CDH10 PLPBP MARCHF11 KIF1B ENSG00000258777 RAB32 FBXW4 BTG1 LARS1 TRNT1 RPL21P109 MRPS27 AC010327.5
AC011468.5 B4GALT7 FDXR SDHAF3 PAK2 PWWP3B AFP ARHGEF10 ENSG00000197912 MTERF4 GNS ENKUR SYNE1 SLC27A3 ENSG00000259019 CAPZA2 EDF1 RNASEK EP400P1 ENSG00000223679 NRDE2 TCF3 ZNF804A MECR NPNT
H2AC25 CTU2 DCAF16 SESN2 DENND2C ENSG00000249650 LOC105373974 MERTK LINC02524 SCAMP5 ADGRG7 RAB11B-AS1 DIS3 ZNF558 ENSG00000279368 NOL4L RRP12 MSC-AS1 ZNF624 ENSG00000229612 CPSF7 LOC124906209 ANAPC7 PWWP2A AC011815.2
FAIM2 FBXL2 AL158211.3 ENSG00000227245 ENSG00000226440 LRRCC1 AC109809.1 PCM1 SLC8B1 ENSG00000238132 ENSG00000272192 ENSG00000283108 WNT5A BICD2 ENSG00000112541 LINC00689 PFKP-DT ENSG00000247199 ENSG00000279257 ENSG00000272822 FLNB PAXBP1 VPS18 EFNB2 ARPC5L
YAE1 IRAK3 RASD2 CEACAM7 SERINC5 MRPL22 RPL17 VPS53 ENSG00000271235 LCNL1 RNPC3-DT RNFT1-DT LBHD1 CTHRC1 ZFP36L1 KPNB1-DT CHST9 MYCBP2 AC012358.3 PRKRIP1 THEMIS PMS2CL METTL3 LINC00517 GRSF1
ZNF808 MCM7 AC022784.3 HSPA1B ENSG00000231549 SPCS3 AP3B2 CDC42 MICALL1 SNX25 LRCH2 RPL27 HCFC1 FEZ2 TMEM267 RN7SL230P PAGR1 SCGN MIR3195 GOLGA7B-DT UBA6-DT CPM NRIP1 AL663074.1 AC009720.1
AC128709.1 RSPH14 SMC3 ENSG00000243024 PNPT1 SCN8A RASD1 MIF4GD PGAP3 DUSP5 PGS1 SP5 MIR1207 NARF CTIF FUBP3 IGF2BP1 ENSG00000283245 ZNF408 AL139424.1 TMEM18 LRRIQ1 FAM149B1 RAET1E ZNF77
ACTR3C CDK11A HYI-AS1 PDXDC1 DRD3 MAML1 GLRX3 ENSG00000239523 LEF1-AS1 ALDH18A1 ENSG00000227775 ENSG00000260927 LINC00536 CCN6 SNAPIN AC007655.1 ACADVL AC093916.1 SPRED2 PKNOX2 AC005537.1 NAIF1 AL391834.1 TJP2 SLC9A6
C21orf58 TMA7 ENSG00000116957 BMP8B PXMP2 ZNF260 DHDDS PPBP TSPAN19 ZNF221 ENSG00000279637 UBXN8 KPNA5 MIR186 ENSG00000228432 STKLD1 EPB41L2 SAT1 ENSG00000250600 PIK3R1 GPRIN1 BRPF3 DENND6A-DT TOMM40L MIR3665
SLC16A6 RBFOX2 CXCL13 FRA10AC1 EPS8 MRS2 KCNS2 CISD3 FOXJ1 ILRUN KRT7 TTC8 AC008870.1 TP53I13 RBM20 ADAP2 IGHVII-28-1 NFKB1 ENSG00000281613 PTCD1 FOXP4 MAGEF1 WDR24 MIR3678 U2SURP-AS1
SEC24B-AS1 IQCF3 MEF2A CBX1 AC021549.1 ABTB1 HTR7P1 ZRANB2 HS3ST3A1 CACHD1 ENSG00000256407 CWC27 KYAT3 SLC9D1 TBX6 BORA VAMP3 SACK1D AL590867.1 XPO4 LOC124905271 MBNL1-AS1 SAMTOR TXNL1 RPSA
MFNG SLC5A6 MROH8 AMFR MAP4K2 ENSG00000176700 AC037487.1 RNASEH2C LINC01606 CREM ENSG00000215447 SUCLA2 PPM1L ENSG00000224896 AC131009.2 RPS6KC1 ZKSCAN1 WDR83 ENSG00000232599 WDR43 PRPF4 ATPAF2 KDM4D CTNNB1 NDUFAF1
CFAP221 RNU1-72P ENSG00000221879 EIF4G3 IFT88 RSPO1 OST4 ENSG00000253394 AC134349.1 ENSG00000229421 ANO1 PPP1CB SLC35A1 KDM3B ANKRD46 TIMP3 PPM1K CCS GALNS RNY4P14 N4BP2L2 RAB27B HECA DNAAF11 SPRYD3
OAT URI1 TUB YPEL3-DT CASD1 BICRAL SGMS1 WBP1 COX14 TGFBRAP1 SOCS6 ATG12 PTGER4 SHOC2 RMND5B TMEM160 AC087239.1 LRRC74B PSMD3 RNF145 ENSG00000253549 C14orf93 FERMT2 AC091096.1 HYAL3
SFXN5 SKAP2 PIGO-AS1 AC016773.1 ELK3 ENSG00000224157 CDH12 DISP2 PLAC8 CDK5RAP1 RNF7 KHK HIGD2B CUL5 PAM NDUFB5 AC079305.1 THAP5 NBPF12 TOM1L2 RABEPK ZMAT1 ENSG00000261487 ENSG00000253257 DRC4
SNHG15 POLR2C UPF3A ENSG00000230337 PPP3CA KATNA1 SMC5 CAPN14 SIGMAR1 NCOA6 UBE2R2 RPRD2 TRPS1 AL512785.1 VPS26C LNCMB1 DELE1 AL512310.9 LINC00850 CD44 ZC4H2 RASAL2-AS1 ERLEC1 GOLM2 NUP98
GSDMC TMEM63B MACO1 TGDS ENSG00000270562 VTA1 HEXA-AS1 SNW1 NAV3 DDX23 USP34 RAB11FIP5 PNPLA8 LOC105378482 SNX32 ENSG00000200895 GMFB AC015912.3 PIK3CD-AS2 CCNB3 TATDN2 AC020765.2 ENSG00000228232 AL117332.1 ENSG00000215440
POU2F3 SEC24A ENSG00000234515 NPRL2 ARHGEF12 GPD2 RTL8C HTR6 SLC10A7 PGLS-DT RAB8B PPP3CB WASF3 ZNF829 ZNF236 SSC4D LRP2 TSPAN7 ENSG00000259843 ENSG00000267360 DISP1 TBC1D13 UBE2E3 GEM LRRC27
ENSG00000268107 RBAK-RBAKDN RBMS1 HESX1 MYL11 XRN1 BAG1 LOC102546299 USP44 GTPBP4 TFPT RNF5 POLR2E ENSG00000224834 AC135012.2 LHFPL3 LSR KBTBD3 EME1 AL354733.2 MOGS SMPDL3A ENSG00000279663 AC080013.5 EPHA4
TM6SF1 BUB3 AC106795.5 SPINT1-AS1 AL109976.1 DICER1-AS1 COMMD6 LOC100289518 RN7SKP92 ENSG00000263934 DNAJB11 ELAVL1 CDC14A PODNL1 ZFAND2A-DT RALGPS1 LAD1 PPA2 AC008115.1 ERBIN HTT RAB24 INCA1 ENSG00000248122 ENSG00000234748
FAT1 AL031275.1 PRRG2 PLEKHA4 FPGT-TNNI3K CBARP CARMIL1 OCA2 AC242426.2 GADD45B MRPL51 LINC00896 PRORSD1P AL138831.1 ENSG00000271888 ELP6 LRRC31 SORBS2 POLD3 VDAC1 HERPUD1 FARSA SEPTIN9 HLA-E KNL1
